# vesicle

Organism: Dictyostelium discoideum
Source: Gene Ontology annotations
Aspect: cellular component
Further genes annotated only to more specific terms: 711
Evidence codes: IBA biological aspect of ancestor; IDA direct assay; IEA electronic annotation; IMP mutant phenotype

Any small, fluid-filled, spherical organelle enclosed by membrane.

Genes annotated directly (28):
- mppB (mitochondrial processing peptidase beta subunit): located in, IDA PMID:19589376
- DDB_G0276447 (BAR domain-containing protein): is active in, IBA | part of, IDA PMID:32531280
- cpiA (cystatin A1): located in, IDA PMID:15255188
- arcB (actin related protein 2/3 complex, 34 kDa subunit): colocalizes with, IDA PMID:19589376
- ampA (adhesion modulation protein A): located in, IDA PMID:23126556
- wasA (Wiscott-Aldrich syndrome protein): located in, IDA PMID:19409937
- rasC (Ras GTPase): part of, IDA PMID:19589376
- corA (WD-40 repeat-containing protein): located in, IDA PMID:19589376
- rapA (Ras GTPase): located in, IDA PMID:19589376
- DDB_G0271676 (Cdc15/Fes/CIP4 domain-containing protein): is active in, IBA | located in, IDA (existence overlaps sorocarp development) PMID:19409937
- rasG (Ras GTPase): part of, IDA PMID:19589376
- sslA1 (suppressor of smlA): located in, IDA PMID:17660362
- acbA (acyl-CoA binding protein): located in, IMP PMID:20472692
- cap (cyclase associated protein): located in, IDA PMID:19589376
- rps9 (40S ribosomal protein S9): located in, IDA PMID:19589376
- ppk1 (poly P kinase): located in, IDA PMID:17940044; IEA
- hspB (heat shock cognate protein Hsc70-1): colocalizes with, IDA PMID:19589376
- dscC-2 (discoidin I, C chain and B chain): colocalizes with, IDA PMID:19589376
- rab32A (Rab GTPase): located in, IEA
- dscE (discoidin II): located in, IDA PMID:19589376
- gpbA (G protein b): part of, IDA PMID:19589376
- lmpB (hypothetical protein): part of, IDA PMID:19589376
- pldB (phospholipase D1): located in, IDA PMID:18164290
- arcD (actin related protein 2/3 complex, 20 kDa subunit): colocalizes with, IDA PMID:19589376
- dscC-1 (discoidin I, C chain and B chain): colocalizes with, IDA PMID:19589376
- ctxA (actin binding protein): located in, IDA PMID:19589376
- DDB_G0274695 (Cdc15/Fes/CIP4 domain-containing protein): is active in, IBA | located in, IDA (existence overlaps sorocarp development) PMID:19409937
- rab32B (Rab GTPase): located in, IEA

Genes annotated directly: is active in, IBA (4):
DDB_G0271812, mgp1, DDB_G0293712, ykt6

Identifier: GO:0031982
Parent terms: is a membrane-bounded organelle
Child terms with annotated genes: vesicle membrane (210); vesicle lumen (5); intracellular vesicle (728); extracellular vesicle (2)
